Endometrial Endometrioid Adenocarcinoma
Homo sapiens, DisGeNET, all sources

UMLS: C1336905
Class: Neoplastic Process

Score 0.1 to 0.3 (4):
- GPX3 (glutathione peroxidase 3)
- IRF1 (interferon regulatory factor 1)
- KRAS (KRas proto-oncogene, GTPase)
- RRM2 (ribonucleotide reductase regulatory subunit M2)

Score below 0.1, mostly text-mined (49):
ESR1, TP53, AGTR1, ANGPT2, APC, APOE, AR, BAX, CCND1, BRCA2, VPS51, CLU, CTNNB1, CYLD, EGFR, EPHB2, FOXO1, GABPA, GATA4, HSD17B2, L1CAM, MLH1, MRC1, NFE2L2, PCNA,
PGK1, PGR, PIK3CA, POLE, MAPK1, RRBP1, SFRP1, SFRP4, VEGFA, CCN4, MTA1, HOMER2, KEAP1, DKK3, HSD17B7, ERAP1, TSPYL5, MUC16, NEAT1, MIR181C, MIR193A, MIR206, MIR27A, MIR503
